microRNA set: Pcdh20
Species: Mus musculus
Database: miEAA, miRTarBase mature

microRNAs (10):
- mmu-miR-26a-5p
- mmu-miR-331-5p
- mmu-miR-338-5p
- mmu-miR-344d-3p
- mmu-miR-344e-3p
- mmu-miR-3473c
- mmu-miR-409-3p
- mmu-miR-410-3p
- mmu-miR-466l-3p
- mmu-miR-5098
